Organism: Canis lupus familiaris
Source: Gene Ontology annotations
Aspect: molecular function
Evidence codes: IEA electronic annotation

Genes annotated directly (1):
- ZBTB4 (zinc finger and BTB domain containing 4): enables, IEA

GO term: methyl-CpNpG binding
Binding to a methylated cytosine/unspecified/guanine trinucleotide.
Identifier: GO:0010428
Parent terms: is a nucleotide binding
